Epithelial cell (CellMarker2.Integrated), Immune_plus
Homo sapiens, ScType database

Tissue: Immune_plus

Expressed markers (329):
GDF15, SCGB2A2, CDH18, CP, TJP1, S100A13, DRC12, CLIC6, CLIC5, GJB2, KRT8, ITGAE, PRSS8, KRT18, THBD, IL6R, SCGB3A2, IFIT1, AQP4, RLBP1, SPDEF, ITGB4, FRMD6, LSAMP, PAX8,
MCAM, MGST1, DSC2, IVL, TPPP3, ACE2, CCKAR, WNT7A, TFF2, KRT19, CCL7, KCNK17, MUCL1, KIT, WFDC2, APLNR, AGER, ATG5, IFITM3, DAPL1, CAPS, MUC4, FOXN4, TRPV6, BAP1,
TWIST1, TP73, KRT14, NCOA7, ANLN, APOA1, KRT10, S100A9, CRYAB, CA1, CLDN7, PRDX5, CHGA, SCEL, ABCA3, AQP5, MUC5B, ESRP1, KRT1, FOXA1, PAX6, PLCG1, EZH2, ASCL2, CKAP2L,
TMPRSS2, LAMC2, ITGB1, TMSB4X, CCDC78, MYOD1, UBE2C, PSMB11, SPRR3, VMO1, ALB, ESR1, CYP2F1, TUBB1, ZEB1, FN1, KRT13, NRP2, MACC1, SNAI2, FOXC1, JUP, L1CAM, AGTR1, HMGB2,
TRPM5, F11R, CD99, TPO, PIP, PDCD1, FUT4, MITF, CDC20B, TPH1, KLF4, ASCL1, PAX9, CDC25C, ERBB3, CDH3, TIGIT, TFF1, CLDN18, BEST1, PRDM1, TEK, SLC26A3, FREM2, PPM1G,
GATA3, CRX, VIL1, ADH7, CLDN6, KRT7, ID4, ASCL3, SFTPD, CEACAM1, KRT5, CDX2, COL13A1, AMACR, CHST9, CLDN3, SOX2, SELENOP, EGFR, DIO2, PRSS2, CLEC14A, SMN1, LPO, LY75,
PROM1, PTPRC, PECAM1, SCGN, MLF1, PPARG, CTNNB1, C8G, FOLR1, TSPAN7, NCAM1, TMC5, CHKA, PPL, DDR1, GJB3, CCL20, ANPEP, ETV5, MUC6, CFTR, CDSN, TJP2, DLL4, LGR5,
GRHL3, CD3D, CLDN1, CD34, TMEM190, SFTPA1, NKX2-1, SERPINB4, SFTPB, CXADR, CA2, FEZF2, PRR4, S100P, SMAD4, FABP1, FOXN1, NEUROD1, OCLN, HOXB2, FOXJ1, EFHC1, LEFTY1, TFF3, NGFR,
TNIP3, ATP2A2, BST2, FOXI1, DCD, KRT78, BACE2, TNFRSF11A, CDH12, GJA5, SFN, ICAM1, KDR, KLF5, SKAP2, TP63, UNC5B, SFTPC, SI, ENPEP, FLRT2, XBP1, PGC, AR, ALDH1A3,
CALCA, MUC2, IL6ST, ITGA8, CRABP2, KRT15, PDPN, AIRE, TAGLN2, HTR2C, NKX3-1, VWF, SPRR2A, MUC1, DSP, FABP7, KLF6, FLOT2, KRT126P, CBX4, WNT4, BRD4, ADGRG6, FOXM1, SOX9,
TNFRSF19, CLU, ESRP2, FABP5, VDR, HR, PIEZO2, SLC26A2, SCGB1A1, CLDN4, TFAP2C, SNAI1, TYR, ITGA6, VCAM1, LRP5, TGFBR2, SERPINB3, BEST4, GYPC, CLDN12, HCK, EZR, MUC5AC, EHF,
KRT80, LTF, SMARCA4, PLVAP, CPED1, TRIM31, KRT17, TG, ALCAM, KRT6A, RAMP2, RPE65, ELF3, CD14, MMP7, MME, CDH1, LY6D, TGM1, CD44, UBD, ETFA, DMD, KRT20, TM4SF1,
PCDH17, YAP1, SLC15A1, RAX, SOX17, CCL13, ERBB2, ACTA2, DCLK1, CHRNA1, GJA1, CD24, CDH5, EPCAM, AGTR2, OCIAD2, CAV1, TMEM100, TOP2A, RBP2, PAX2, PIGR, SDC1, GJA4, DLK2,
CDKN2A, RNF186, LAMA1, IYD
